Acne
Homo sapiens, Enrichr library DisGeNET

Set type: genes associated with a disease
Resource: https://www.disgenet.org

Genes (58):
GP1BB, UBAC2, CRH, COMT, F2RL1, IL17A, WNT4, LHCGR, SLC52A1, IL12A, IL10, MEFV, SLCO2A1, IL12A-AS1, NR3C1, NR1I2, RREB1, DEFB1, CD83, PSTPIP1, APOC3, TNF, CDH23, HIRA, HLA-B,
PAPSS2, IL1A, ESR1, DEFB4B, DEFB4A, H6PD, IL23R, ECM1, ARVCF, C4A, LPIN2, STAT4, IGF1, ADORA2A-AS1, ABCD2, AGA, TBX1, TLR2, ERAP1, CSTPP1, JMJD1C, SH3PXD2B, HPGD, PRKACA, UFD1,
CCR1, TLR4, FGFR2, FAS, IL1B, USP8, KLRC4, SEC24C
